Pancreatic Fistula
Homo sapiens, Rat Genome Database disease ontology annotations

Abnormal passage communicating with the PANCREAS.

Identifier: DOID:9001361
Synonyms: Pancreatic Fistulas
Parent terms: is a pancreas disease; is a Digestive System Fistula
Evidence codes: IEP expression pattern

Genes annotated directly (1):
- ALB (albumin): spontaneous, IEP PMID:23225108
